Alpers-Huttenlocher syndrome
Danio rerio, Alliance of Genome Resources disease annotations

A mitochondrial DNA depletion syndrome that is characterized by a clinical triad of psychomotor retardation, intractable epilepsy, and liver failure in infants and young children, and has material basis in autosomal recessive inheritance of homozygous or compound heterozygous mutation in the nuclear gene encoding mitochondrial DNA polymerase gamma (POLG) on chromosome 15q26.

Identifier: DOID:0080122
Synonyms: Alper's disease; Alper's syndrome; Alper disease; Alpers' disease or gray-matter degeneration; Alpers diffuse degeneration of cerebral gray matter with hepatic cirrhosis; Alpers disease
Parent terms: is a autosomal recessive disease; is a mitochondrial DNA depletion syndrome; is a cerebral degeneration; is a liver cirrhosis; is a mitochondrial encephalomyopathy; is a Demyelinating Autoimmune Diseases, CNS
Evidence codes: IEA electronic annotation

Associated genes (2):
- aqp4 (aquaporin 4): marker via orthology, IEA based on AQP4 (Hsa)
- polg (polymerase (DNA directed), gamma): implicated via orthology, IEA based on POLG (Hsa)
